Organism: Homo sapiens
Source: Harmonizome dataset GO Molecular Function Annotations 2023
Set type: molecular function
Association: gene-molecular function associations from curated gene annotations
Measurement: association by literature curation

Genes (38):
IARS1, AARS2, RARS1, WARS1, SARS1, TARS1, FARS2, PARS2, NARS1, QARS1, YARS1, MARS1, AARS1, EARS2, LRRC47, HARS1, HARS2, WARS2, DARS2, FARSA, LARS2, MARS2, CARS2, IARS2, FARSB,
TARS2, GARS1, LARS1, TARS3, VARS1, DARS1, SARS2, KARS1, EPRS1, YARS2, NARS2, RARS2, CARS1

Set: aminoacyl-tRNA ligase activity
Catalysis of the formation of aminoacyl-tRNA from ATP, amino acid, and tRNA with the release of diphosphate and AMP. (Gene Ontology, GO_0004812)
Link: http://amigo.geneontology.org/amigo/term/GO:0004812
